Organism: Gallus gallus
Source: Gene Ontology annotations
Aspect: biological process
Evidence codes: IEA electronic annotation

Genes annotated directly: involved in, IEA (8):
CILP, CRKL, GREM1, LDLRAD4, NOG, OVOL3, SMAD6, VEPH1

GO term: negative regulation of SMAD protein signal transduction
Any process that decreases the rate, frequency or extent of the SMAD protein signaling pathway.
Identifier: GO:0060392
Parent terms: is a regulation of SMAD protein signal transduction; is a negative regulation of transmembrane receptor protein serine/threonine kinase signaling pathway; is a negative regulation of intracellular signal transduction
Regulates: negatively regulates SMAD protein signal transduction
